Organism: Homo sapiens
Source: Enrichr library Rummagene kinases
Set type: gene sets mined from supplementary tables of open-access papers
Resource: https://rummagene.com/

Genes (179):
IFNA21, FCGR1BP, CGA, SEC11A, MYH14, CA9, GUSB, RAC2, BRAF, POLD3, MAS1, INPP4A, IFNA7, ITGA4, NCF2, HADHB, SHMT2, ALDOC, RBX1, IRAK4, HAGHL, HEXA, INS, MSH6, PLCD3,
ADH1A, SHC4, DGKE, CREB3, PIGT, EXOC7, PPP3R1, IFNA4, HK3, ADRA2B, JMJD7-PLA2G4B, GCNT1, IFNA17, MAPK9, OR8I2, RDH10, RPL37AP8, FZD8, IFNA16, NKX2-2, TPH1, GSTA3, CHST13, ARPC5, SGSH,
ANAPC11, TGFA, ACAA1, CCL2, PLA2G4A, QPRT, PLA2G4B, GSTA1, GRB2, PSMA2, BAD, PGF, PFKFB1, AKT1, RB1, BCAT2, CD40LG, COL4A2, IFNA10, IFNA6, ATP1A4, MT-ATP6, MT-CYB, AARS2, ADH7,
UGT2B7, SF3B3, ABCA2, TPMT, PDPK1, RPS6KB2, FGF21, CCL8, IFNA5, OGDH, CNOT3, HADHA, KAT2A, UGT2B10, RYR2, GLS, MTHFR, RBL2, IFNA14, RAC3, CFLAR, FZD4, ADH1C, ALDH3B2, CCND1,
BAX, NDUFS7, TAF5L, AP4S1, IFNA1, GRID2, RXRA, FCGR1A, ATP6AP1, LEF1, HSD17B2, IFNA8, UGT2B15, LY96, ACO2, RPA2, AKT2, ADCY4, PARP4, UBE2Q2, MTMR2, CD34, AGPAT3, PPM1D, CACNG7,
FZD3, IFNA2, IFNA13, HMGCL, UGT2B4, GSTA2, HK2, GOT2, RPL37A, RPTOR, POLR1D, DDO, MAN1C1, ROBO2, GRM1, AHCYL1, ATP2A3, POLR3H, UGT2A1, SDHC, CH25H, ADH1B, SOD1, PIP5K1B, UGT2B17,
PAFAH2, F9, MVB12B, CHP2, PTK2, CTTN, NOS1, ALDH9A1, MAPK10, GLA, B3GNT3, CYB5R3, SGPL1, AGPS, DBI, PDPK2P, GSTA5, CTSG, UGT2B11, WNT10A, NSDHL, PLA2G12A, WNT9A, HS3ST2, UGT2B28,
ALDH7A1, MAP2K1, GSTO1, CD36

Set: PMC10119310-41598 2023 33059 MOESM4 ESM.xlsx-KEGG-geneset-MAP3K8 MAP3K8
Study: PMC10119310
